# H4/H2A histone acetyltransferase complex

Organism: Bos taurus
Source: Gene Ontology annotations
Aspect: cellular component
Evidence codes: IEA electronic annotation

A multisubunit complex that catalyzes the acetylation of histones H4 and H2A.

Genes annotated directly (1):
- MRGBP (MRG domain binding protein): part of, IEA

Further genes annotated to more specific terms (19):
ACTB, ACTBL2, ACTG1, ACTL6A, ACTL6B, ACTL8, DMAP1, EP400, EPC1, EPC2, ING3, KAT5, KAT8, MBTD1, MEAF6, RUVBL1, RUVBL2, VPS72, YEATS4

Identifier: GO:0043189
Synonyms: H4/H2A HAT complex
Parent terms: is a H4 histone acetyltransferase complex
Child terms with annotated genes: NuA4 histone acetyltransferase complex (20)
